Theca_cell
Homo sapiens, Enrichr library Jensen TISSUES

Set type: genes or proteins expressed in a tissue or cell type
Resource: http://tissues.jensenlab.org/

Genes (28):
AMH AR BMP15 BMP6 CYP11A1 CYP17A1 CYP19A1 DENND1A ESR2 FOXL2 FSHR FST GDF9 HSD3B1 HSD3B2 IGF1 IGFBP2 IGFBP4 INS INSL3 KITLG LHCGR NR5A1 REP15 RXFP2
STAR TCOF1 YJEFN3
